Organism: Rattus norvegicus
Source: miEAA, miRWalk GO mature

microRNAs (4):
rno-miR-127-3p rno-miR-335 rno-miR-132-3p rno-miR-212-3p

microRNA set: GO0001953 negative regulation of cell matrix adhesion
